Gene list: G50757KG
Species: Homo sapiens
Database: Enrichr library GlyGen Glycosylated Proteins 2022
Set type: proteins carrying a glycan
Resource: https://www.glygen.org/

Genes (26):
APP, ASAH1, ASPN, BGN, CALU, CERS2, CLU, CTSC, CTSD, DCN, DNAJB11, FN1, HBEGF, HYOU1, KLK1, LAMP1, MMP1, MUC2, P4HA1, PLAT, POSTN, PRCP, RCN1, SERPINH1, THBS1,
ZG16B
